# SHANK3

Organism: Homo sapiens
Source: Harmonizome dataset Pathway Commons Protein-Protein Interactions
Set type: interacting protein
Association: protein-protein associations from low-throughput or high-throughput protein-protein interaction data
Measurement: association by data aggregation

SH3 and multiple ankyrin repeat domains 3. This gene is a member of the Shank gene family. Shank proteins are multidomain scaffold proteins of the postsynaptic density that connect neurotransmitter receptors, ion channels, and other membrane proteins to the actin cytoskeleton and G-protein-coupled signaling pathways. Shank proteins also play a role in synapse formation and dendritic spine maturation. Mutations in this gene are a cause of autism spectrum disorder (ASD), which is characterized by impairments in social interaction and communication, and restricted behavioral patterns and interests. Mutations in this gene also cause schizophrenia type 15, and are a major causative factor in the neurological symptoms of 22q13.3 deletion syndrome, which is also known as Phelan-McDermid syndrome. Additional isoforms have been described for this gene but they have not yet been experimentally verified. [provided by RefSeq, Mar 2012] (NCBI Entrez Gene Database, 85358)

Genes (27):
- ABCC2 (ATP binding cassette subfamily C member 2)
- ABL1 (ABL proto-oncogene 1, non-receptor tyrosine kinase)
- ARHGEF7 (Rho guanine nucleotide exchange factor 7)
- BAIAP2L1 (BAR/IMD domain containing adaptor protein 2 like 1)
- CD2AP (CD2 associated protein)
- CNKSR2 (connector enhancer of kinase suppressor of Ras 2)
- COPS5 (COP9 signalosome subunit 5)
- CRK (CRK proto-oncogene, adaptor protein)
- CRKL (CRK like proto-oncogene, adaptor protein)
- CSNK2B (casein kinase 2 beta)
- CTTN (cortactin)
- DLGAP1 (DLG associated protein 1)
- DLGAP2 (DLG associated protein 2)
- DLGAP3 (DLG associated protein 3)
- DLGAP4 (DLG associated protein 4)
- FYN (FYN proto-oncogene, Src family tyrosine kinase)
- GRB2 (growth factor receptor bound protein 2)
- MAPK1 (mitogen-activated protein kinase 1)
- NCK1 (NCK adaptor protein 1)
- PAX6 (paired box 6)
- PIK3CA (phosphatidylinositol-4,5-bisphosphate 3-kinase catalytic subunit alpha)
- PIK3R1 (phosphoinositide-3-kinase regulatory subunit 1)
- PLCG1 (phospholipase C gamma 1)
- PPP1CC (protein phosphatase 1 catalytic subunit gamma)
- SHANK1 (SH3 and multiple ankyrin repeat domains 1)
- SPTAN1 (spectrin alpha, non-erythrocytic 1)
- SRC (SRC proto-oncogene, non-receptor tyrosine kinase)

Link: http://www.ncbi.nlm.nih.gov/gene/85358
